gga-miR-32-5p
Gallus gallus, miRDB v6.0

Method: targets predicted by MirTarget, scored from 50 to 100; a score above 80 is most likely real

Predicted targets, score 80 to 90 (170):
C5orf24, MAST4, RCAN1, TBL1XR1, RAB39A, NSMF, AHCTF1, ATOH8, UBASH3B, DCX, HERPUD2, CDC42EP3, RBM27, DDX3X, KIF5B, TRAM2, ARRDC3, CPEB2, LIN54, HELZ2, CXXC5, JMY, ZNF385D, ACOX1, GREM2,
ZNF521, B4GALT6, NPNT, PRKAR2B, AZIN1, HBS1L, PLXDC2, GPAT3, SERPINF1, TRAF3, SVIL, DUSP5, SEMA3A, SMIM5, ATL2, DAAM1, CHIC1, RANBP3L, IQSEC1, CDCA2, KLHL29, PLCXD1, LRRC8C, PHTF2, PPM1E,
WDFY3, SACK1F, LRRC32, GSN, AP1M1, SYPL1, STAU1, COG5, PDZD2, DNAJB9, RAB11FIP1, RNF38, MTMR9, ADAMTSL1, PDE10A, NCSTN, RAD21, PIK3CB, TRABD2B, SCAF11, PITPNA, TPPP, MYH9, RBPJ, ZWILCH,
CNTD1, SLC30A7, WASHC2C, JOSD1, FRY, ROR1, SLC26A4, PIK3CD, ACSBG2, GNB5, PIK3R3, SUSD6, PARG, RGL1, CDCA7L, GOLGA3, MKX, ITIH5, EVI5, C11ORF24, PANK3, LATS2, SKI, PLCXD2, LRRC66,
EPS8, ITGA6, EEF2K, NOX4, HEATR5B, ATRX, ZNF512B, CALN1, NXPH3, ODR4, RIC1, GOLGA5, GNAQ, CLTC, NR4A3, CSMD3, REST, HOXC12, PIGA, MAP1B, NKX2-3, TRPC4AP, WASL, NUP50, P4HA2,
EIF4G2, MIER3, VPS54, ESYT2, CADM2, TRIM36, TTC39B, ASB13, ALPK3, BAZ2B, TRIO, MFSD4A, CEP128, LRP12, LOC121106448, SERTAD2, DUSP1, SEC16A, ARID1B, EMC6, TAFA1, LOC419171, SLC25A29, LRRK2, TLL2,
ASB7, PLG, EZH2, SLC12A8, FLVCR2, NEDD4L, AP1AR, CSTB, TET2, ARPC2, DNAAF9, TOB2, FEM1C, COL4A5, PTPRB, DPH3P1, NSF, ATP12A, UGP2, IBTK

Predicted targets, score 90 to 100 (162):
ABCC4, ACTC1, ADAM10, ADAM23, ADAMTSL3, AFF3, AGO3, ALKAL2, ANKRD44, APPL1, ARMC1, ARRDC4, ASMTL, ATG14, ATP2A2, ATP2B4, ATP6V1B2, AURKB, B3GALT2, BCL11A, BLTP1, BSDC1, BTG2, CAPN6, CBLN3,
CCNC, CCNJL, CDKL5, CHKA, CHST1, CNEP1R1, COL24A1, CPEB3, CPEB4, CUX1, DAGLB, DCLK1, DCP1A, DKK3, DMXL1, DNAJC11, DOCK9, DUSP10, DVL1, EFR3A, ELK4, ERGIC2, ESRP2, EXOC5, FAM135A,
FAM155A, FAM20C, FARP1, FBXL17, FBXW7, FCHO2, FHIP2A, FNIP2, FOXN2, FXR1, G3BP2, GIT2, GOLGA4, GPR180, GPR63, GRAMD3, GRHL1, GTF3C3, HDAC11, HIPK3, HIVEP1, HMBS, HS6ST3, HTR1D, IQGAP2,
ISCA1, ITGA8, ITM2B, ITPR1, KAT2B, KCTD7, KLF4, KLHL14, KMT5B, KRIT1, LIMCH1, LMBRD2, LOC107049580, LOC423499, LRCH1, LYST, MAN2A1, MAP2K4, MGLL, MINAR1, MMD, MPP1, MSANTD1, MYO1B, NBEAL1,
NEFH, NEFL, NMUR1, NPC1, OSBPL5, PAPD7, PAX9, PCDH7, PCGF3, PCMTD1, PCOLCE2, PDZD8, PDZK1P1, PER2, PHF3, PITPNM2, PITPNM3, PLEKHB2, POLK, PPP1R12A, PPP1R13B, PRSS12, PTAR1, PTPRO, QKI,
RAB14, RAB23, RAB3C, RBPMS2, REV3L, RNF141, RORA, SAV1, SCFD1, SCN8A, SCNN1G, SCUBE3, SDC2, SESN3, SGMS2, SH3PXD2A, SHISA5, SIK1, SLC24A3, SLC6A1, SMURF1, SRPRA, SSBP2, SSFA2, ST6GAL2,
SYNJ1, TBC1D12, TGIF1, TMF1, TOB1, UBE2W, USP28, WWP2, XKR4, YIPF4, ZFC3H1, ZFYVE21

Transcript models since retired from RefSeq, score 80 or more (162):
XM_015286180 XM_004949000 XM_015282470 XM_015291493 XM_417655 XM_015280827 XM_015284853 XM_003641125 XM_015285055 XM_015296439 XM_015284850 XM_004945923 XM_015293256 XM_015292542 XM_015294376 XM_015282279 XM_015282595 XM_015292593 XM_015279761 XM_015299507 XM_015277319 XM_015282469 XM_015280830 XM_015287500 XM_015284829
XM_015300258 XM_015295639 XM_015299628 XM_003641410 XM_015280826 XM_015280140 XM_004936599 XM_004940455 XM_015277833 XM_003641409 XM_015296771 XM_015281657 XM_015289642 XM_015289479 XM_015292596 XM_015291494 XM_015300259 XM_015288398 XM_015298862 XM_015276224 XM_015280825 XM_015278045 XM_015284848 XM_015292591 XM_015277390
XM_015287743 XM_015292594 XM_015275707 XM_015278701 XM_004938325 XM_015291732 XM_015286823 XM_015284847 XM_015293257 XM_004942673 XM_015276562 XM_015282946 XM_015278533 XM_015295993 XM_417347 XM_015276808 XM_015299023 XM_015284849 XM_015284851 XM_015281417 XM_015278887 XM_015283123 XM_421376 XM_015280834 XM_015293258
XM_015298628 XM_415449 XM_015276804 XM_015288839 XM_004942952 XM_015295632 XM_015281413 XM_015280829 XM_015288961 XM_015280210 XM_004943828 XM_015285389 XM_015282943 XM_015298822 XM_015277392 XM_015293465 XM_015290375 XM_015281412 XM_015285053 XM_004940143 XM_015278888 XM_004945922 XM_015292001 XM_015282284 XM_015274336
XM_015294024 XM_015286672 XM_015293255 XM_015277832 XM_421964 XM_015297586 XM_015277216 XM_015285640 XM_015282980 XM_015276807 XM_004941932 XM_004942264 XM_015277828 XM_015277222 XM_015282785 XM_015295638 XM_015284802 XM_015298984 XM_015299096 XM_015293945 XM_015282285 XM_015278889 XM_015289427 XM_015296996 XM_015274715
XM_015275979 XM_015298864 XM_015294779 XM_015285083 XM_015289478 XM_015292214 XM_015275673 XM_015281658 XM_015276802 XM_015274682 XM_015276805 XM_015283899 XM_004941933 XM_015289428 XM_015285054 XM_015277214 XM_015275956 XM_015281416 XM_015296867 XM_015295615 XM_015280831 XM_004942573 XM_004949690 XM_015282979 XM_015289608
XM_015295634 XM_015284454 XM_015277279 XM_015277389 XM_015293043 XM_015300047 XM_015274341 XM_015281656 XM_015274333 XM_015280833 XM_015289969 XM_004935074
